Organism: Homo sapiens
Source: Probes & Drugs

Targets (6):
- SRC (SRC proto-oncogene, non-receptor tyrosine kinase): cellular pActivity 9.0
- FRK (fyn related Src family tyrosine kinase): biochemical pActivity 7.26
- PTK6 (protein tyrosine kinase 6): biochemical pActivity 7.26
- HCK (HCK proto-oncogene, Src family tyrosine kinase): biochemical pActivity 7.26
- ABL1 (ABL proto-oncogene 1, non-receptor tyrosine kinase): biochemical pActivity 5.53
- BLK (BLK proto-oncogene, Src family tyrosine kinase): biochemical pActivity 7.26

Compound: PD082514
